Achromatopsia
Homo sapiens, DisGeNET, curated associations

UMLS: C0152200
Class: Disease or Syndrome

Associated genes (7):
- PDE6C (phosphodiesterase 6C): score 0.87; GENOMICS_ENGLAND, ORPHANET; 1 papers
- CNGA3 (cyclic nucleotide gated channel subunit alpha 3): score 0.80; CTD, GENOMICS_ENGLAND, ORPHANET; 1 papers
- CNGB3 (cyclic nucleotide gated channel subunit beta 3): score 0.80; CTD, GENOMICS_ENGLAND, ORPHANET; 1 papers
- GNAT2 (G protein subunit alpha transducin 2): score 0.79; CTD, GENOMICS_ENGLAND, ORPHANET; 1 papers
- ATF6 (activating transcription factor 6): score 0.76; CTD, GENOMICS_ENGLAND, ORPHANET; 2 papers
- PDE6H (phosphodiesterase 6H): score 0.72; CTD, GENOMICS_ENGLAND, ORPHANET; 2 papers
- RPGR (retinitis pigmentosa GTPase regulator): score 0.30; ORPHANET; 0 papers
